Organism: Homo sapiens
Source: Enrichr library Rummagene signatures
Set type: gene sets mined from supplementary tables of open-access papers
Resource: https://rummagene.com/

Labelled down (28):
ALDH2, ASIC2, AXIN1, AXIN2, BCKDHA, CTNNB1, CUBN, DCLK3, FTL, FZD10, FZD9, GALR2, GPC5, HOXA9, HOXB7, HOXC12, HOXC6, IGFALS, NPY1R, SCNN1A, SLC32A1, SLC5A8, SP3, TCAF2, TCAF2C,
WLS, WNT11, WNT4

Gene set: PMC6821139-pgen.1008401.s002.xlsx-Down-regulated heatmap-Human Blastx Name
Study: PMC6821139
